mRNA base-pairing post-transcriptional repressor activity (part 1 of 2)
Homo sapiens, Gene Ontology annotations

A post-transcriptional repressor activity that acts by base-pairing with an mRNA to prevent gene expression. The binding can result in targeting the mRNA for degradation or interfering with mRNA translation resulting in post-transcriptional gene silencing.

Identifier: GO:1903231
Synonyms: mRNA base-pairing posttranscriptional repressor activity; mRNA binding involved in post-transcriptional gene silencing; mRNA binding involved in quelling
Parent terms: is a sequence-specific mRNA binding
Aspect: molecular function
Evidence codes: HDA high-throughput direct assay; IDA direct assay; IGI genetic interaction; IMP mutant phenotype; ISS sequence or structural similarity

Genes annotated directly (295):
- MIR125B1: enables, IDA (has input VDR) PMID:19437538; IDA (has input FGFR2; occurs in keratinocyte) PMID:21412257; IDA (has input CDH5) PMID:22391569; IDA (has input TNF; part of miRNA-mediated post-transcriptional gene silencing; part of negative regulation of tumor necrosis factor production) PMID:26435691; 5 more
- MIR3619: enables, IDA (has input KCNH2) PMID:27558843
- MIR23A: enables, IDA (has input ATAT1) PMID:15131085; IGI with RNAcentral:URS0000183BED_9606 (has input SPRY2; occurs in endothelial cell of umbilical vein; has input SEMA6A; occurs in endothelial cell of umbilical vein; has input SEMA6D) PMID:21536891; IDA (has input CXCL8) PMID:24498188; IDA (has input SMAD5; causally upstream of negative regulation of SMAD protein signal transduction; occurs in granulosa cell) PMID:26400397; 4 more
- MIR4286: enables, IMP (part of negative regulation of inflammatory response; occurs in endothelial cell of umbilical vein; has input TGFB1; part of negative regulation of transforming growth factor beta receptor signaling pathway) PMID:32141990
- MIR30D: enables, IDA (has input KCNJ3; occurs in regular atrial cardiac myocyte) PMID:27180889
- MIR562: enables, IDA (has input NFKB1; part of miRNA-mediated gene silencing by mRNA destabilization) PMID:25536365
- MIR487B: enables, IDA (has input THBS1) PMID:25660232
- MIR218-1 (microRNA 218-1): enables, IDA (has input COL1A1) PMID:19913496; IDA (has input SP1) PMID:19913496; IDA (has input MECP2; has input NBEA) PMID:21067317; IDA (has input SRGAP2) PMID:21385766; 2 more
- MIR128-1: enables, IDA (has input EPHB2) PMID:23835497; IDA (has input EPHB1) PMID:23835497; IDA (has input ABCA1; occurs in epithelial cell; occurs in liver) PMID:23990020; IDA (has input RXRA; occurs in epithelial cell; occurs in liver) PMID:23990020; 5 more
- MIR6086: enables, IDA (has input CDH5; occurs in endothelial cell of umbilical vein) PMID:22142236
- MIR204: enables, IDA (has input TGFBR2; part of miRNA-mediated gene silencing by mRNA destabilization; has input SNAI2; part of miRNA-mediated gene silencing by mRNA destabilization) PMID:20056717; IDA (occurs in embryonic stem cell; has input CTNNBIP1; part of miRNA-mediated post-transcriptional gene silencing) PMID:22736612; IDA (has input ATF2) PMID:22982025; IDA (has input EPHB2; has input SOX4) PMID:23204229; 4 more
- MIR130A: enables, IDA (has input NEUROD1; has input MECP2; has input NBEA; has input NPTX1; has input NRP1) PMID:21067317; IDA (has input TGFB1) PMID:24801815; IDA (has input IL18) PMID:24801815; IDA (has input PPARG) PMID:24960162; 6 more
- MIR483: enables, IDA (has input SRF) PMID:21893058; IDA (has input MAPK3) PMID:33915734; IDA (has input GDF3) PMID:22223106; IDA (has input SMAD4; occurs in trabecular meshwork cell; part of miRNA-mediated gene silencing by mRNA destabilization; causally upstream of negative regulation of extracellular matrix assembly; part of negative regulation of SMAD protein signal transduction) PMID:26747772
- MIR202: enables, IDA (has input TGFBR1; part of miRNA-mediated post-transcriptional gene silencing; has input TGFBR2; part of miRNA-mediated post-transcriptional gene silencing) PMID:28373289
- MIR3661: enables, IDA (has input PPP2CA; has input PPP2CA; has input PPP2CA) PMID:26577378
- MIR147A: enables, HDA (has input VEGFA) PMID:18320040; IDA (part of negative regulation of amyloid precursor protein biosynthetic process; has input APP) PMID:21982160
- MIR29B1: enables, IDA (has input MCL1) PMID:17404574; IDA (has input BACE1) PMID:18434550; IDA (has input CDK6) PMID:19850741; IDA (has input MCL1) PMID:19850741; 53 more
- MIR3909 (microRNA 3909): enables, IDA (has input IL1R1) PMID:29548280
- MIR588 (microRNA 588): enables, IDA (has input GRN) PMID:27571908
- MIR103A1: enables, IDA (has input FBXW11) PMID:15131085; IDA (has input CAV1) PMID:21654750; IDA (has input CYP2C8) PMID:22723340; IDA (has input AGO1) PMID:23426184; 7 more
- MIR137: enables, IDA (has input NEUROD1; has input NBEA; has input NRP1; has input PTN) PMID:21067317; IDA (has input PXN) PMID:23275153; IDA (has input KDM1A) PMID:23400681; IDA (has input EPHA7) PMID:24927112; 3 more
- MIR196A1: enables, IDA (has input ANXA1) PMID:22773844
- MIR429: enables, IDA (has input APP) PMID:25152461; IDA (has input RPS6KB1) PMID:29467620; IDA (has input TJP1) PMID:29467620; IDA (has input OCLN) PMID:29467620
- MIR299: enables, IDA (has input CDKN1A) PMID:20190813
- MIR34C: enables, IDA (has input MAPT) PMID:23423488; IDA (has input BMP2; causally upstream of negative regulation of cell population proliferation) PMID:24778011
- MIR30C2: enables, IDA (has input CCNE1; part of miRNA-mediated post-transcriptional gene silencing) PMID:25732226; IDA (has input TRADD; part of negative regulation of canonical NF-kappaB signal transduction; part of miRNA-mediated post-transcriptional gene silencing) PMID:25732226
- MIR665: enables, IDA (has input FGF9) PMID:29118903; IDA (has input MEF2D) PMID:29118903; IDA (occurs in macrophage; has input ULK1) PMID:34454184
- MIR106B: enables, IDA (has input VEGFA) PMID:17205120; IDA (has input KAT2B) PMID:18728182; IDA (has input CDKN1A) PMID:19153141; IDA (has input CDKN1A) PMID:20190813; 6 more
- MIR1298 (microRNA 1298): enables, IDA (has input GJA1; occurs in vascular associated smooth muscle cell) PMID:26025955
- MIR379: enables, IDA (has input PTK2) PMID:26944318
- MIR183: enables, IDA (has input KIF2A; occurs in trabecular meshwork cell; has input KIF2A; occurs in fibroblast of dermis) PMID:19940135; IDA (has input ITGB1; occurs in trabecular meshwork cell; has input ITGB1; occurs in fibroblast of dermis) PMID:19940135; IDA (has input SMAD4; part of miRNA-mediated post-transcriptional gene silencing; part of positive regulation of canonical Wnt signaling pathway; has input DKK3; part of miRNA-mediated post-transcriptional gene silencing) PMID:23538390; IDA (has input TYROBP) PMID:24586048; 5 more
- MIR501: enables, IDA (has input TGFBR3; occurs in pancreatic duct; part of miRNA-mediated gene silencing by mRNA destabilization) PMID:31307515; IDA (has input DKK1; part of positive regulation of canonical Wnt signaling pathway) PMID:27846906; IDA (has input GSK3B; part of positive regulation of canonical Wnt signaling pathway) PMID:27846906; IDA (has input NKD1; part of positive regulation of canonical Wnt signaling pathway) PMID:27846906
- MIR493: enables, IDA (has input RHOC; part of negative regulation of cell migration) PMID:22057916; IDA (has input FZD4; part of negative regulation of cell migration) PMID:22057916
- MIR657: enables, IDA (has input CDKN1A) PMID:20190813; IDA (has input IL37; occurs in monocyte) PMID:30362558
- MIR107: enables, IDA (has input BACE1) PMID:18234899; IDA (has input GRN; has input BACE1) PMID:20489155; IDA (has input CYP2C8) PMID:22723340; IDA (has input JAK1) PMID:24429361; 3 more
- MIR638: enables, IDA (has input NR4A3) PMID:23554459
- MIR425: enables, IDA (has input NPPA) PMID:27185878
- MIR144: enables, IDA (has input ABCA1) PMID:23519695; IDA (has input ABCA1) PMID:24733347; IDA (has input APP; occurs in neuron; part of negative regulation of amyloid precursor protein biosynthetic process) PMID:27329039; IDA (has input ZEB2; part of negative regulation of epithelial to mesenchymal transition; part of miRNA-mediated post-transcriptional gene silencing) PMID:27785072; 3 more
- MIR508: enables, IDA (has input ABCB1) PMID:23893241; IDA (has input POLR1H) PMID:23893241; IDA (has input NFKB1) PMID:26801246
- MIR186: enables, IDA (has input NCSTN; causally upstream of negative regulation of amyloid-beta formation) PMID:25100943; IDA (has input ABCB1) PMID:26626440; IDA (has input MAPT) PMID:27714074
- MIR340: enables, IDA (has input STAT3; part of miRNA-mediated gene silencing by mRNA destabilization; part of negative regulation of receptor signaling pathway via STAT) PMID:28413603
- MIR337: enables, IDA (has input STAT3; part of miRNA-mediated gene silencing by mRNA destabilization; has input RAP1A; part of miRNA-mediated gene silencing by mRNA destabilization) PMID:22723956
- MIR661: enables, IDA (has input MCL1) PMID:20829195
- MIR193A: enables, IDA (has input MCL1) PMID:20829195; IDA (part of DNA damage response; has input PSEN1; occurs in urinary bladder) PMID:25542424; IDA (has input HMGB1) PMID:28276476; IDA (has input HYOU1) PMID:28276476; 2 more
- MIR548P: enables, IDA (has input ACSL4) PMID:28336556; IDA (has input APOB) PMID:28336556
- MIR143: enables, IDA (has input KRAS) PMID:23128394; IDA (has input CD44) PMID:23128394; IDA (has input KLF5) PMID:23128394; IDA (has input HK2) PMID:25801897; 1 more
- MIR424: enables, IDA (has input VEGFA; has input KDR; has input FGFR1) PMID:21885851; IDA (has input FGF2) PMID:23263626; IDA (has input FGFR1) PMID:23263626; IDA (has input CX3CL1) PMID:23724129; 3 more
- MIR151A: enables, IDA (has input ARHGDIA) PMID:20305651
- MIR21: enables, IDA (has input MAT2A; has input MAT2B) PMID:24098708; IDA (has input CBX4) PMID:25327529; IDA (has input TLR3; occurs in aortic endothelial cell) PMID:25327529; IDA (has input BCL10) PMID:25327529; 73 more
- MIR194-1: enables, IDA (has input IL10; occurs in B cell) PMID:26147452
- MIR335: enables, IDA (has input FMN2; has input FMNL3; has input DAAM2) PMID:24223803; IDA (has input EPHA4) PMID:28795314
- MIR519B: enables, IDA (has input CDKN1A) PMID:20190813; IDA (has input PRNP) PMID:30451334
- MIR101-1: enables, IDA (has input MCL1) PMID:20829195; IDA (has input APP) PMID:21172309; IDA (has input CDH5; occurs in brain microvascular endothelial cell) PMID:23554480; IDA (causally upstream of negative regulation of amyloid precursor protein catabolic process; has input RANBP9; occurs in hippocampal neuron) PMID:24592211; 9 more
- MIR506 (microRNA 506): enables, IDA (has input PPARA) PMID:22036718; IDA (has input CXCL8) PMID:30210926
- MIR411: enables, IDA (has input IL18; part of negative regulation of interleukin-18 production) PMID:25231602
- MIR148B: enables, IDA (has input NRAS) PMID:23233531; IDA (has input ITGA5) PMID:23233531; IDA (has input CSF1) PMID:23233531; IDA (has input PIK3CA) PMID:23233531; 3 more
- MIR573: enables, IDA (has input FGFR1) PMID:26451614
- MIR33A: enables, IDA (has input ABCA1; occurs in liver; has input ABCA1; occurs in macrophage) PMID:20466882; IDA (has input NPC1) PMID:20466885; IDA (has input ABCA1) PMID:20466885; IDA (has input ABCA1) PMID:20566875; 6 more
- MIR200B: enables, IDA (has input ETS1) PMID:21081489; IDA (has input GATA2; occurs in microvascular endothelial cell; occurs in dermis) PMID:22499991; IDA (has input KDR; occurs in microvascular endothelial cell; occurs in dermis) PMID:22499991; IDA (has input MYD88; part of negative regulation of toll-like receptor 4 signaling pathway; part of miRNA-mediated gene silencing by mRNA destabilization) PMID:22522429; 3 more
- MIR608: enables, IDA (has input DDA1; occurs in macrophage; part of miRNA-mediated post-transcriptional gene silencing) PMID:31002141; IDA (has input ELANE; occurs in monocyte) PMID:31749032
- MIR1271: enables, IDA (has input IRS1; occurs in hepatocyte; has input INSR; occurs in hepatocyte) PMID:27613089
- MIR30E: enables, IDA (has input ADRB1; has input ADRB2; has input BNIP3L; has input GNAI2) PMID:25950484; IDA (has input PLCG1) PMID:27464494
- MIR200C: enables, IGI with RNAcentral:URS000003E1A9_9606 (has input JAG1) PMID:21224847; IDA (has input MYD88; part of negative regulation of toll-like receptor 4 signaling pathway; part of miRNA-mediated gene silencing by mRNA destabilization) PMID:22522429; IDA (has input ZEB1) PMID:23765923; IDA (has input KDR; occurs in endothelial cell of umbilical vein) PMID:24205206; 7 more
- MIR130B: enables, IDA (has input STAT3; occurs in pancreas; part of miRNA-mediated gene silencing by mRNA destabilization) PMID:24040078; IDA (has input ITGB1) PMID:24498407; IDA (has input CYP2C9; causally upstream of negative regulation of cellular response to drug) PMID:25802328; IDA (has input LDLR; has input ABCA1) PMID:26501192; 1 more
- MIR139: enables, IDA (has input GJA1) PMID:31567382
- MIR920: enables, IDA (has input IL1B) PMID:28915828
- MIR345: enables, IDA (has input CDKN1A) PMID:20190813
- MIR138-1: enables, IDA (has input ROCK2) PMID:20232393; IDA (has input RHOC) PMID:20232393; IDA (has input GNAI2) PMID:21079996; IDA (occurs in mesenchymal stem cell of the bone marrow; part of negative regulation of osteoblast differentiation; has input PTK2) PMID:21444814; 6 more
- MIR372: enables, HDA (has input VEGFA) PMID:18320040; IDA (has input CDKN1A) PMID:20190813; IMP (has input TGFBR2; occurs in stem cell; part of negative regulation of transforming growth factor beta receptor signaling pathway; part of miRNA-mediated post-transcriptional gene silencing; has input RHOC) PMID:21490602; IDA (has input RELA; part of miRNA-mediated post-transcriptional gene silencing) PMID:27673408; 1 more
- MIR509-1: enables, IDA (has input MEIS1) PMID:28111633
- MIR181A2: enables, IDA (has input KAT2B) PMID:18728182; IDA (has input REN; has input AIFM1) PMID:22042811; IDA (has input DDX3X) PMID:22492871; IDA (has input PGR) PMID:22492871; 7 more
- MIR153-1: enables, IDA (has input MCL1) PMID:20829195; IDA (has input APP; part of negative regulation of amyloid precursor protein biosynthetic process) PMID:21982160; IDA (has input APP; occurs in brain) PMID:22733824; IDA (has input KCNQ4; part of relaxation of vascular associated smooth muscle) PMID:27389411
- MIR374B: enables, IDA (has input JAM2) PMID:29575013
- MIR644A: enables, IDA (part of negative regulation of amyloid precursor protein biosynthetic process; has input APP) PMID:21982160; IDA (has input GAPDH) PMID:23091630; IDA (has input ACTB) PMID:23091630
- MIR503: enables, IDA (has input CCNE1; has input CDC25A) PMID:21220732; IDA (has input FGF2) PMID:23263626; IDA (has input FGFR1) PMID:23263626; IDA (has input CX3CL1) PMID:23724129; 2 more
- MIR9-1: enables, IDA (has input ITGB1) PMID:23530058; IDA (has input ABCB1) PMID:28260112; IDA (has input NFKB1) PMID:19289835; IDA (has input PPARA) PMID:25592151; 5 more
- MIR28: enables, IDA (has input CDKN1A) PMID:20190813; IDA (has input IL34) PMID:26754294; IDA (has input LYPD3; occurs in vascular associated smooth muscle cell; has input GRIA4; occurs in vascular associated smooth muscle cell) PMID:32151690
- MIR1224: enables, IDA (has input EPN2) PMID:28717225
- MIR132: enables, IDA (has input SIRT1) PMID:24924687; IDA (has input CDKN1A) PMID:20190813; IDA (has input GAB1) PMID:25217442; IDA (has input RASA1) PMID:28065883; 1 more
- MIR27A: enables, IDA (has input CBX4) PMID:25327529; IDA (has input MAP2K7) PMID:25327529; IDA (has input TLR3) PMID:25327529; IDA (has input ICOSLG) PMID:25327529; 28 more
- MIR134: enables, IDA (has input MEIS2) PMID:26512644; IDA (has input KCNH2) PMID:27558843
- MIR1260B: enables, IMP (has input SMAD4; part of miRNA-mediated post-transcriptional gene silencing; has input DKK2; part of miRNA-mediated post-transcriptional gene silencing; part of positive regulation of canonical Wnt signaling pathway) PMID:23591200
- MIR18A: enables, IDA (has input SMAD4) PMID:20940405; IDA (has input NBEA; has input CRIM1) PMID:21067317; IDA (has input SMAD4) PMID:21145484; IDA (has input SMAD2) PMID:21145484; 4 more
- MIR449A: enables, IDA (has input IL6R) PMID:24429361; IDA (has input MAZ) PMID:25487955
- MIR214: enables, IDA (has input JAG1; part of miRNA-mediated gene silencing by inhibition of translation) PMID:22336710; IDA (has input PPARD) PMID:24011070; IDA (has input XBP1) PMID:25656649; IDA (has input DAPK2) PMID:25910754; 4 more
- MIR140: enables, HDA (has input VEGFA) PMID:18320040; IDA (has input FGF9; occurs in liver; part of miRNA-mediated post-transcriptional gene silencing) PMID:23401231; IDA (has input TGFBR1; occurs in liver; part of miRNA-mediated post-transcriptional gene silencing; part of negative regulation of transforming growth factor beta receptor signaling pathway) PMID:23401231; IDA (has input ADAM10) PMID:24530397; 10 more
- MIR92A1: enables, IDA (has input KLF2) PMID:26299712; IDA (has input ITGA5) PMID:19460962; IMP (has input ESR2) PMID:20484043; IDA (has input CPEB4) PMID:20660482; 33 more
- MIR20B: enables, IDA (has input VEGFA) PMID:17205120; HDA (has input VEGFA) PMID:18320040; IDA (has input CDKN1A) PMID:20190813; IDA (has input PPARG) PMID:21042576; 6 more
- MIR188: enables, IDA (has input PRNP) PMID:30451334
- MIR492 (microRNA 492): enables, IDA (has input SP1; occurs in endothelial cell of umbilical vein; has input PDPK1; occurs in endothelial cell of umbilical vein; has input PITPNA) PMID:23802567
- MIR20A: enables, IDA (has input VEGFA) PMID:17205120; HDA (has input VEGFA) PMID:18320040; IMP (has input BMPR2) PMID:19390056; IDA (has input CDKN1A) PMID:20190813; 21 more
- MIR543: enables, IDA (has input PTK2; has input TWIST1) PMID:24699721; IDA (has input EEF1E1) PMID:25465621
- MIR329-1: enables, IDA (has input MCAM; part of miRNA-mediated gene silencing by mRNA destabilization; part of negative regulation of vascular endothelial growth factor signaling pathway) PMID:23878390; IDA (has input MEF2A) PMID:25085941
- MIR363: enables, IDA (has input CDKN1A) PMID:20190813; IDA (has input HAND1) PMID:24906886; IDA (has input HAND2) PMID:24906886
- MIR193B: enables, IDA (has input APP) PMID:25119742; IDA (has input PRNP) PMID:30451334
- MIR326: enables, IDA (has input TGFB1; occurs in epithelial cell of lung; part of negative regulation of transforming growth factor beta receptor signaling pathway; has input TGFB1; part of negative regulation of transforming growth factor beta receptor signaling pathway) PMID:24279830; IDA (has input ABCC1) PMID:25714665
- MIR769: enables, IDA (has input GSK3B) PMID:27470346
- MIR146B: enables, IDA (has input IL17A) PMID:30362152
- MIR135B: enables, IDA (has input PPP2R5C) PMID:23594704; IDA (has input TGFBR1; part of nervous system development; occurs in embryonic stem cell; part of miRNA-mediated gene silencing by inhibition of translation; has input BMPR2) PMID:24802670; IDA (has input FOXN3; part of miRNA-mediated post-transcriptional gene silencing) PMID:26184978; IDA (has input MEF2C; part of miRNA-mediated gene silencing by inhibition of translation; occurs in endothelial cell of umbilical vein; has input MEF2C; part of miRNA-mediated gene silencing by inhibition of translation) PMID:26184978
- MIR454: enables, IDA (has input SMAD4; part of miRNA-mediated post-transcriptional gene silencing) PMID:24685242
- MIR150: enables, IDA (has input MYB) PMID:18667440; IDA (has input ZEB1) PMID:23765923
- MIR520E (microRNA 520e): enables, IDA (has input CD46) PMID:20574151
- MIR361: enables, IDA (has input VEGFA) PMID:24865854; IDA (has input LPL) PMID:28444107; IDA (has input TGFB1; occurs in prostate stromal cell; part of negative regulation of transforming growth factor beta receptor signaling pathway) PMID:31694982; IDA (has input BACE1; occurs in neuron) PMID:31601077
- MIRLET7G: enables, IDA (has input COL1A2) PMID:20338660; IDA (has input THBS1) PMID:24291274; IDA (has input TGFBR1) PMID:24291274; IDA (has input SMAD2) PMID:24291274
- MIRLET7I: enables, IDA (has input TLR4; occurs in cholangiocyte) PMID:17660297; IDA (has input CD86; occurs in leukocyte; occurs in blood; has input CXCL8; occurs in leukocyte) PMID:27784773
- MIR892B: enables, IDA (has input MCL1) PMID:20829195
- PTENP1-AS (PTENP1 antisense RNA): enables, IDA (has input PTEN; part of lncRNA-mediated post-transcriptional gene silencing) PMID:23435381
- MIR5588: enables, IDA (has input PRNP) PMID:30451334
- MIR376C: enables, IMP (has input ACVR1C; part of miRNA-mediated post-transcriptional gene silencing; occurs in trophoblast cell; has input TGFBR1; occurs in trophoblast cell) PMID:23424236
- MIR519A1: enables, IDA (has input STAT3; part of negative regulation of receptor signaling pathway via STAT; part of miRNA-mediated gene silencing by mRNA destabilization) PMID:26970980
- MIR876: enables, IDA (has input MCL1) PMID:20829195
- MIR1207: enables, IDA (has input HBEGF) PMID:22319602
- MIR346: enables, IDA (has input GSK3B; occurs in mesenchymal stem cell of the bone marrow; part of mesenchymal stem cell differentiation) PMID:24023731
- MIR939: enables, IDA (has input JUP) PMID:28115160
- MIR4686: enables, IDA (has input PRNP) PMID:30451334
- MIR98: enables, IDA (has input PGRMC1) PMID:22492871; IDA (has input CYP19A1) PMID:22492871; IDA (has input EDN1) PMID:26098770; IDA (has input IL6) PMID:26587789; 6 more
- MIR498: enables, IDA (has input ZEB2; part of miRNA-mediated post-transcriptional gene silencing) PMID:30592286
- MIR18B: enables, IDA (has input FOXN1) PMID:24383669
- MIR302D (microRNA 302d): enables, HDA (has input VEGFA) PMID:18320040; IDA (has input CXCL8) PMID:26199092
- MIR223: enables, IDA (has input SCARB1; occurs in hepatocyte; part of negative regulation of high-density lipoprotein particle clearance) PMID:23459944; IDA (has input MYL2) PMID:27121304; IDA (has input RHOB) PMID:27121304; IDA (has input TGFBR3; part of miRNA-mediated post-transcriptional gene silencing) PMID:31525642; 1 more
- MIR383: enables, IDA (has input IL17A) PMID:31648164
- MIR181B1 (microRNA 181b-1): enables, IDA (has input KAT2B) PMID:18728182; IDA (has input GRIA2) PMID:18184693; IDA (has input VSNL1) PMID:18184693; IMP (has input DUSP10) PMID:23993976; 4 more
- MIR499A: enables, IDA (has input SOX6) PMID:20081117; IDA (has input KCNN3) PMID:23499625; IDA (has input CACNB2; occurs in cardiac atrium) PMID:28239561; IDA (has input FOXN3; part of miRNA-mediated post-transcriptional gene silencing) PMID:26184978; 1 more
- MIR488: enables, IDA (has input IL1B) PMID:28915828
- MIR877: enables, IDA (has input IL1B) PMID:27542871
- MIRLET7F1: enables, IDA (has input NDRG3) PMID:27812761; IDA (has input IL23R) PMID:21508257; IDA (has input INSR; has input IGF1R; has input IRS2) PMID:21962509; IDA (has input IL6) PMID:26810534
- MIR639: enables, IDA (has input CDKN1A) PMID:20190813
- MIR22: enables, IDA (has input AKT3) PMID:25323119; IDA (has input MLKL) PMID:25910754; IDA (has input CDH5) PMID:28112401
- MIR302C (microRNA 302c): enables, IDA (has input BMPR2; occurs in smooth muscle cell of the pulmonary artery; causally upstream of negative regulation of BMP signaling pathway) PMID:22988237; IDA (has input CXCL8) PMID:26199092
- MIR103B1: enables, IDA (has input ITGB3) PMID:34086556
- MIR659 (microRNA 659): enables, IDA (has input GRN) PMID:18723524
- MIR142: enables, IDA (has input TGFBR2; part of miRNA-mediated gene silencing by mRNA destabilization; part of negative regulation of transforming growth factor beta receptor signaling pathway; has input SMAD3; part of miRNA-mediated gene silencing by mRNA destabilization) PMID:26572508; IDA (has input CLDN1) PMID:27277258; IDA (has input IL1A; occurs in keratinocyte) PMID:22870299; IDA (has input TGFBR1; occurs in bronchial epithelial cell; part of negative regulation of transforming growth factor beta receptor signaling pathway; part of miRNA-mediated gene silencing by mRNA destabilization) PMID:24558198; 1 more
- MIR93: enables, HDA (has input VEGFA) PMID:18320040; IDA (has input KAT2B) PMID:18728182; IDA (has input CDKN1A) PMID:20190813; IDA (has input CXCL8; occurs in myometrial cell) PMID:22556343; 10 more
- MIR29A: enables, IDA (has input BACE1) PMID:18434550; IDA (has input CD276) PMID:19584290; IDA (has input BCL2) PMID:20041405; IDA (has input MCL1) PMID:20041405; 37 more
- MIR935: enables, IDA (has input IL27) PMID:30863112
- MIR24-1: enables, IDA (has input MAPK14) PMID:15131085; IDA (has input PAK4) PMID:21788589; IDA (has input H2AX) PMID:21788589; IDA (has input RASA1) PMID:21788589; 10 more
- MIR451A (microRNA 451a): enables, IDA (has input ABCB1) PMID:18645025
- MIR302B (microRNA 302b): enables, IMP (has input TGFBR2; occurs in stem cell; part of negative regulation of transforming growth factor beta receptor signaling pathway; part of miRNA-mediated post-transcriptional gene silencing; has input RHOC) PMID:21490602
- MIR1181 (microRNA 1181): enables, IDA (has input SOX2; part of miRNA-mediated post-transcriptional gene silencing; has input STAT3; part of miRNA-mediated post-transcriptional gene silencing) PMID:25444909
- MIR34A: enables, IDA (has input SMAD4; part of miRNA-mediated post-transcriptional gene silencing; has input FRAT1; part of miRNA-mediated post-transcriptional gene silencing; has input BCL2) PMID:28340489; HDA (has input VEGFA) PMID:18320040; IDA (has input PPP1R10) PMID:23426265; IDA (has input TREM2) PMID:23462268; 16 more
- MIR208B: enables, IDA (has input MED13; has input MSTN) PMID:19726871; IDA (has input CDKN1A) PMID:20190813; IDA (has input CACNB2; occurs in regular atrial cardiac myocyte) PMID:27545043; IDA (has input CACNA1C; occurs in regular atrial cardiac myocyte) PMID:27545043
- MIR195: enables, IDA (has input CX3CL1) PMID:24294368; IDA (has input INSR; occurs in liver; part of negative regulation of insulin receptor signaling pathway) PMID:25240198; IDA (has input APP; part of miRNA-mediated post-transcriptional gene silencing) PMID:26440600; IDA (has input BACE1; part of miRNA-mediated post-transcriptional gene silencing) PMID:26440600; 5 more
- MIR30A: enables, IDA (has input MECP2) PMID:23960241; IDA (has input CREBBP) PMID:25217442; IDA (has input GJA1) PMID:31678166; IDA (has input DLL4) PMID:23086751
- MIR19B1 (microRNA 19b-1): enables, IDA (has input SOCS1) PMID:18728182; IDA (has input DKK3) PMID:21796614; IMP (has input TLR2; occurs in synovial cell; occurs in layer of synovial tissue; occurs in knee joint) PMID:22105995; IDA (has input GJA1) PMID:23271053; 4 more
- MIR544A: enables, IDA (has input STAT3; part of miRNA-mediated gene silencing by mRNA destabilization) PMID:27186677
- MIR106A: enables, HDA (has input VEGFA) PMID:18320040; IDA (has input APP) PMID:18684319; IDA (has input IL10; occurs in B cell; has input IL10; occurs in T cell) PMID:19307576; IDA (has input CDKN1A) PMID:20190813; 4 more
- MIR3148: enables, IDA (has input TLR7) PMID:23468661
- MIR10A: enables, IDA (has input FLT1; has input HOXD10) PMID:22955733; IDA (has input EPHA4) PMID:22996586; IDA (has input GATA6) PMID:25068583
- MIR148A (microRNA 148a): enables, IDA (has input NR1I2) PMID:18268015; IDA (has input DNMT1) PMID:20483747; IDA (has input ABCA1) PMID:26437365; IDA (has input LDLR; has input ABCA1) PMID:26501192; 1 more
- MIR1246: enables, IDA (has input PRKAR1A; occurs in mesenchymal stem cell) PMID:28159925; IDA (has input PPP2CB; occurs in mesenchymal stem cell) PMID:28159925
- MIR126: enables, IGI with RNAcentral:URS00001F1DA8_9606 (has input PIK3R2) PMID:23437250; IMP (has input MMP7; occurs in epidermal melanocyte) PMID:23437250; IMP (has input ADAM9; occurs in epidermal melanocyte) PMID:23437250; IDA (has input THBS1) PMID:28124060; 5 more
- MIR328: enables, IDA (has input CACNA1C; has input CACNB1) PMID:21098446; IDA (has input KCNH2) PMID:25824027
- MIRLET7E: enables, IDA (has input SMC1A) PMID:15131085; IDA (has input AGO1) PMID:23426184; IDA (has input IL6; occurs in endothelial cell of umbilical vein; part of miRNA-mediated gene silencing by mRNA destabilization) PMID:30670152; IDA (has input IL6R; occurs in endothelial cell of umbilical vein; part of miRNA-mediated gene silencing by mRNA destabilization) PMID:30670152; 1 more
- MIR518C: enables, IDA (has input HSD17B1) PMID:22203747
- MIR518B: enables, IDA (has input FOXN1) PMID:24383669
- MIR497: enables, IDA (has input IKBKB) PMID:26020802; IDA (has input APP; part of miRNA-mediated post-transcriptional gene silencing) PMID:26440600; IDA (has input BACE1; part of miRNA-mediated post-transcriptional gene silencing) PMID:26440600; IDA (has input KDR) PMID:28122380; 2 more
- MIR149: enables, IGI with RNAcentral:URS000042C6A6_9606 (has input IL6; has input IL1B; has input TNF; occurs in chondrocyte) PMID:23595570; IDA (has input FGFR1; occurs in endothelial cell of umbilical vein) PMID:24463821; IDA (has input GPC1; occurs in endothelial cell of umbilical vein) PMID:24463821; IDA (has input IL6; has input PTGER2) PMID:25916550; 5 more
